# mRNA cleavage stimulating factor complex

Organism: Gallus gallus
Source: Gene Ontology annotations
Aspect: cellular component
Evidence codes: IBA biological aspect of ancestor; IEA electronic annotation

A protein complex required for mRNA cleavage but not for poly(A) addition.

Genes annotated directly (2):
- CSTF1 (cleavage stimulation factor subunit 1): part of, IEA; IBA
- CSTF2 (cleavage stimulation factor subunit 2): part of, IEA

Identifier: GO:0005848
Parent terms: is a mRNA cleavage factor complex
